Hepatosplenomegaly
Homo sapiens, Human Phenotype Ontology gene annotations

Simultaneous enlargement of the liver and spleen.

Identifier: HP:0001433
Synonyms: Enlarged liver and spleen
Parent terms: is a Splenomegaly; is a Hepatomegaly

Genes with this phenotype in their diseases (175):
- PSTPIP1: pyogenic arthritis-pyoderma gangrenosum-acne syndrome (OMIM:604416, 1/1)
- RHCE: Rh deficiency syndrome (ORPHA:71275, occasional)
- NHEJ1 (non-homologous end joining factor 1): Cernunnos-XLF deficiency (OMIM:611291, 1/1)
- MOGS: MOGS-CDG (ORPHA:79330, occasional)
- GNPTAB: Mucolipidosis type II (ORPHA:576, occasional)
- GCLC: Glutamate-cysteine ligase deficiency (ORPHA:33574, occasional)
- STXBP2: familial hemophagocytic lymphohistiocytosis 5 (OMIM:613101)
- SP110: Hepatic veno-occlusive disease-immunodeficiency syndrome (ORPHA:79124, frequent)
- CILK1: Cranioectodermal dysplasia 6 (OMIM:621337, 1/1)
- TMEM67: Senior-Boichis syndrome (ORPHA:84081, frequent)
- GBE1: glycogen storage disease due to glycogen branching enzyme deficiency (OMIM:232500)
- CBL: Aggressive systemic mastocytosis (ORPHA:98850, frequent); CBL-related disorder (OMIM:613563, 2/3)
- JAK2: Primary myelofibrosis (ORPHA:824, frequent)
- TALDO1: Transaldolase deficiency (ORPHA:101028, very frequent); transaldolase deficiency (OMIM:606003)
- KPTN: Macrocephaly-developmental delay syndrome (ORPHA:397612, occasional)
- RNASEH2A: Aicardi-Goutieres syndrome 4 (OMIM:610333); Aicardi-Goutières syndrome (ORPHA:51, frequent)
- CTSK: Pycnodysostosis (ORPHA:763, very rare)
- SCYL1: Acute infantile liver failure-cerebellar ataxia-peripheral sensory motor neuropathy syndrome (ORPHA:466794, frequent)
- TMEM63B: developmental and epileptic encephalopathy 118 (OMIM:621250, 2/3)
- FOXN1: Nezelof syndrome (OMIM:242700)
- IDS: mucopolysaccharidosis type 2 (OMIM:309900, 101/116)
- PTPRC: immunodeficiency 105 (OMIM:619924, 1/1)
- DZIP1L: polycystic kidney disease 5 (OMIM:617610, 1/7); Autosomal recessive polycystic kidney disease (ORPHA:731, occasional)
- FGFR2: bent bone dysplasia syndrome 1 (OMIM:614592, occasional); FGFR2-related bent bone dysplasia (ORPHA:313855, occasional)
- PRF1: familial hemophagocytic lymphohistiocytosis 2 (OMIM:603553, 2/2)
- STAT1: STAT1-related autoimmune enteropathy and endocrinopathy-susceptibility to chronic infections syndrome (ORPHA:391487, frequent)
- LYST: Chédiak-Higashi syndrome (ORPHA:167, frequent)
- TGFB1: cystic fibrosis (OMIM:219700, 2/71)
- PTPN22: Rheumatoid factor-negative polyarticular juvenile idiopathic arthritis (ORPHA:85408, very rare)
- SNX14: Intellectual disability-coarse face-macrocephaly-cerebellar hypotrophy syndrome (ORPHA:397709, occasional)
- RNU4ATAC: Roifman syndrome (ORPHA:353298, frequent)
- PTPN2: Rheumatoid factor-negative polyarticular juvenile idiopathic arthritis (ORPHA:85408, very rare)
- CTSA: galactosialidosis (OMIM:256540, occasional)
- ABCA1: Tangier disease (ORPHA:31150, frequent)
- BRCA1: Familial pancreatic carcinoma (ORPHA:1333, occasional)
- RAG2: T-B-NK+  severe combined immunodeficiency due to complete RAG1/2 deficiency (ORPHA:331206, occasional); Omenn syndrome (OMIM:603554, 3/5)
- IFIH1: Aicardi-Goutières syndrome (ORPHA:51, frequent)
- SMAD4 (SMAD family member 4): Familial pancreatic carcinoma (ORPHA:1333, occasional)
- CALR (calreticulin): Primary myelofibrosis (ORPHA:824, frequent)
- SMPD1: Infantile neurovisceral acid sphingomyelinase deficiency (ORPHA:77292, very frequent); Chronic neurovisceral acid sphingomyelinase deficiency (ORPHA:618891, very frequent)
- SRSF2: Aggressive systemic mastocytosis (ORPHA:98850, frequent)
- COG7: COG7-CDG (ORPHA:79333, occasional)
- IL6ST: immunodeficiency 94 with autoinflammation and dysmorphic facies (OMIM:619750, 1/1)
- HBB: Beta-thalassemia major (ORPHA:231214, occasional); Beta-thalassemia intermedia (ORPHA:231222, occasional); Unstable beta globin chain variant disease (ORPHA:231226, occasional)
- TCIRG1: Intermediate osteopetrosis (ORPHA:210110, very rare)
- PLEKHM1: Intermediate osteopetrosis (ORPHA:210110, very rare)
- JAK3: T-B+NK- severe combined immunodeficiency due to JAK3 deficiency (ORPHA:35078, very rare)
- DNASE2: autoinflammatory-pancytopenia syndrome due to DNASE2 deficiency (OMIM:619858, 1/1)
- SEMA4D: Primary sclerosing cholangitis (ORPHA:171, frequent)
- IL27RA: Immunodeficiency 134 (Epstein-Barr virus-specific) (OMIM:621405, 3/3)
- KRAS: Familial pancreatic carcinoma (ORPHA:1333, occasional)
- STEAP3 (STEAP3 metalloreductase): Severe congenital hypochromic anemia with ringed sideroblasts (ORPHA:300298, occasional)
- PEX2: peroxisome biogenesis disorder 5A (Zellweger) (OMIM:614866)
- COPZ1: severe congenital neutropenia 12 (OMIM:621439, 1/1)
- JAK1: autoinflammation, immune dysregulation, and eosinophilia (OMIM:618999)
- MVK: hyperimmunoglobulinemia D with periodic fever (OMIM:260920, 10/10); mevalonic aciduria (OMIM:610377, 5/6)
- RNASEH2B: Aicardi-Goutières syndrome (ORPHA:51, frequent)
- HEXB: Sandhoff disease (OMIM:268800); Sandhoff disease, infantile form (ORPHA:309155, occasional)
- RABL3: Familial pancreatic carcinoma (ORPHA:1333, occasional)
- CD247: Rheumatoid factor-negative polyarticular juvenile idiopathic arthritis (ORPHA:85408, very rare); T-B+NK+ severe combined immunodeficiency due to CD3delta/CD3epsilon/CD3zeta deficiency (ORPHA:169160, occasional)
- PALLD: Familial pancreatic carcinoma (ORPHA:1333, occasional)
- ITPR3: immunodeficiency 133 (OMIM:621254, 2/2)
- SLC29A3: H syndrome (OMIM:602782, 3/4); H syndrome (ORPHA:168569, frequent)
- PTCRA (pre T cell antigen receptor alpha): immunodeficiency 126, susceptibility to (OMIM:620931, 1/1)
- ASXL1: Aggressive systemic mastocytosis (ORPHA:98850, frequent)
- IRF4: immunodeficiency 131 (OMIM:621097, 1/1)
- ZAP70: Combined immunodeficiency due to ZAP70 deficiency (ORPHA:911, occasional)
- ZNF699 (zinc finger protein 699): DEGCAGS syndrome (OMIM:619488, 1/13)
- PIGA: multiple congenital anomalies-hypotonia-seizures syndrome 2 (OMIM:300868, 2/2)
- CAV1: congenital generalized lipodystrophy type 3 (OMIM:612526)
- VPS33A (VPS33A core subunit of CORVET and HOPS complexes): Mucopolysaccharidosis-like syndrome with congenital heart defects and hematopoietic disorders (ORPHA:505248, very frequent)
- CFTR: cystic fibrosis (OMIM:219700, 2/71)
- OSTM1: autosomal recessive osteopetrosis 5 (OMIM:259720, 2/3)
- RUNX1: Aggressive systemic mastocytosis (ORPHA:98850, frequent)
- IFT140 (intraflagellar transport 140): short-rib thoracic dysplasia 9 with or without polydactyly (OMIM:266920, 1/1)
- SLC25A13 (solute carrier family 25 member 13): Neonatal intrahepatic cholestasis due to citrin deficiency (ORPHA:247598, frequent)
- SAMHD1: Aicardi-Goutières syndrome (ORPHA:51, frequent)
- VPS11: VPS11-related autosomal recessive hypomyelinating leukodystrophy (ORPHA:466934)
- DPM1: DPM1-CDG (ORPHA:79322, occasional)
- RAB27A: Griscelli syndrome type 2 (OMIM:607624, 1/1)
- GLB1: GM1 gangliosidosis type 1 (ORPHA:79255, very frequent)
- GBA1: Gaucher disease perinatal lethal (OMIM:608013); Fetal Gaucher disease (ORPHA:85212, frequent); Gaucher disease-ophthalmoplegia-cardiovascular calcification syndrome (ORPHA:2072, frequent); 1 more
- SLC7A7: Lysinuric protein intolerance (ORPHA:470, frequent)
- TET2 (tet methylcytosine dioxygenase 2): Aggressive systemic mastocytosis (ORPHA:98850, frequent); Primary myelofibrosis (ORPHA:824, frequent); immunodeficiency 75 (OMIM:619126, 3/3)
- ZNFX1: immunodeficiency 91 and hyperinflammation (OMIM:619644, 2/4)
- DLK1: Kagami-Ogata syndrome due to paternal uniparental disomy of chromosome 14 (ORPHA:96334, occasional)
- SCARB2: Gaucher disease type 1 (ORPHA:77259, frequent)
- IKBKG: autoinflammatory disease, X-linked (OMIM:301081, 3/3)
- MAN2B1: Alpha-mannosidosis, infantile form (ORPHA:309282, frequent); Alpha-mannosidosis, adult form (ORPHA:309288, occasional)
- PHEX: X-linked dominant hypophosphatemic rickets (OMIM:307800, 1/1)
- CD3D: T-B+NK+ severe combined immunodeficiency due to CD3delta/CD3epsilon/CD3zeta deficiency (ORPHA:169160, occasional)
- CD27: lymphoproliferative syndrome 2 (OMIM:615122, 5/17)
- FCGR2A: cystic fibrosis (OMIM:219700, 2/71)
- TCF4: Primary sclerosing cholangitis (ORPHA:171, frequent)
- COG5: COG5-CDG (ORPHA:263487, occasional)
- LBR: Greenberg dysplasia (OMIM:215140, 1/1)
- RNASEH2C: Aicardi-Goutieres syndrome 3 (OMIM:610329); Aicardi-Goutières syndrome (ORPHA:51, frequent)
- PSAP: Atypical Gaucher disease due to saposin C deficiency (ORPHA:309252, very frequent)
- FARSA: Rajab interstitial lung disease with brain calcifications 2 (OMIM:619013, 1/1)
- MEG3: Kagami-Ogata syndrome due to paternal uniparental disomy of chromosome 14 (ORPHA:96334, occasional)
- STAT4: Rheumatoid factor-negative polyarticular juvenile idiopathic arthritis (ORPHA:85408, very rare)
- IL2RB: Rheumatoid factor-negative polyarticular juvenile idiopathic arthritis (ORPHA:85408, very rare)
- MED12 (mediator complex subunit 12): cholestasis-pigmentary retinopathy-cleft palate syndrome (OMIM:301068, 1/4)
- ITCH: Syndromic multisystem autoimmune disease due to Itch deficiency (ORPHA:228426, very frequent)
- MST1: Primary sclerosing cholangitis (ORPHA:171, frequent)
- COG1 (component of oligomeric golgi complex 1): COG1-CDG (ORPHA:263508, occasional)
- TULP3: hepatorenocardiac degenerative fibrosis (OMIM:619902, 9/15)
- IL7R: T-B+NK+ severe combined immunodeficiency due to IL-7Ralpha deficiency (ORPHA:169154, occasional)
- PKHD1: Autosomal recessive polycystic kidney disease (ORPHA:731, occasional)
- PRKCD: autoimmune lymphoproliferative syndrome, type III caused by mutation in PRKCD (OMIM:615559, 2/2)
- GNB2: neurodevelopmental disorder with hypotonia and dysmorphic facies (OMIM:619503, 2/12)
- TNFSF11: autosomal recessive osteopetrosis 2 (OMIM:259710, 6/6)
- GNE: Sialuria (ORPHA:3166, very frequent)
- IL2RA: Rheumatoid factor-negative polyarticular juvenile idiopathic arthritis (ORPHA:85408, very rare); immunodeficiency due to CD25 deficiency (OMIM:606367, 1/1)
- NEU1: Juvenile sialidosis type 2 (ORPHA:93399, occasional); Congenital sialidosis type 2 (ORPHA:93400, frequent)
- LIPA: lysosomal acid lipase deficiency (OMIM:278000, 1/1)
- LPIN2: Majeed syndrome (OMIM:609628, 5/6)
- FLVCR1 (FLVCR choline and heme transporter 1): neurodevelopmental disorder with microcephaly, absent speech, and hypotonia (OMIM:621060, 1/1)
- NPHP3: Meckel syndrome 7 (OMIM:267010, 1/7)
- ANKRD55: Rheumatoid factor-negative polyarticular juvenile idiopathic arthritis (ORPHA:85408, very rare)
- STAT3: STAT3-related early-onset multisystem autoimmune disease (OMIM:615952, 9/13)
- DDRGK1: Spondyloepimetaphyseal dysplasia, Shohat type (ORPHA:93352, occasional)
- IFNGR1: immunodeficiency 27A (OMIM:209950)
- DCLRE1C: Omenn syndrome (OMIM:603554, 3/5)
- TP53: Familial pancreatic carcinoma (ORPHA:1333, occasional)
- RTL1: Kagami-Ogata syndrome due to paternal uniparental disomy of chromosome 14 (ORPHA:96334, occasional)
- VMA22: CCDC115-CDG (OMIM:616828, 3/5)
- NLRP3: CINCA syndrome (OMIM:607115, 6/6)
- GLRX5: sideroblastic anemia 3 (OMIM:616860)
- NCKAP1L: immunodeficiency 72 with autoinflammation (OMIM:618982, 5/5)
- HAVCR2: Subcutaneous panniculitis-like T-cell lymphoma (ORPHA:86884, frequent)
- ADA2 (adenosine deaminase 2): deficiency of adenosine deaminase 2 (OMIM:615688, 1/1)
- CA2: autosomal recessive osteopetrosis 3 (OMIM:259730)
- CYBC1 (cytochrome b-245 chaperone 1): granulomatous disease, chronic, autosomal recessive, 5 (OMIM:618935, 1/8)
- RHAG: Rh deficiency syndrome (ORPHA:71275, occasional)
- RAC2: immunodeficiency 73b with defective neutrophil chemotaxis and lymphopenia (OMIM:618986, 1/1)
- GALK1: Galactokinase deficiency (ORPHA:79237, occasional)
- IFNG: immunodeficiency 69 (OMIM:618963, 2/2)
- RNU7-1 (RNA, U7 small nuclear 1): Aicardi-Goutieres syndrome 9 (OMIM:619487, 1/16); Aicardi-Goutières syndrome (ORPHA:51, frequent)
- CLCN7: Intermediate osteopetrosis (ORPHA:210110, very rare)
- SLC2A1: Hereditary cryohydrocytosis with reduced stomatin (ORPHA:168577, frequent)
- PSKH1: cholestasis, progressive familial intrahepatic, 13 (OMIM:620962, 1/1)
- CDKN2A (cyclin dependent kinase inhibitor 2A): Familial pancreatic carcinoma (ORPHA:1333, occasional)
- BRCA2: Familial pancreatic carcinoma (ORPHA:1333, occasional)
- ALMS1: Alström syndrome (ORPHA:64, occasional)
- LPL: familial lipoprotein lipase deficiency (OMIM:238600)
- TREX1: Aicardi-Goutières syndrome (ORPHA:51, frequent)
- KLF1: congenital dyserythropoietic anemia type IVb (OMIM:620969, 5/5); anemia, congenital dyserythropoietic, type IVa (OMIM:613673, 2/2)
- FDXR: multiple mitochondrial dysfunctions syndrome 9B (OMIM:620887, 1/1)
- IDUA (alpha-L-iduronidase): Hurler syndrome (OMIM:607014, 1/1)
- GPR35: Primary sclerosing cholangitis (ORPHA:171, frequent)
- KIF3B: retinitis pigmentosa 89 (OMIM:618955, 1/6)
- SLC4A1: renal tubular acidosis, distal, 4, with hemolytic anemia (OMIM:611590)
- CD3E: T-B+NK+ severe combined immunodeficiency due to CD3delta/CD3epsilon/CD3zeta deficiency (ORPHA:169160, occasional)
- PALB2: Familial pancreatic carcinoma (ORPHA:1333, occasional)
- MPL (MPL proto-oncogene, thrombopoietin receptor): Primary myelofibrosis (ORPHA:824, frequent)
- RAG1: T-B-NK+  severe combined immunodeficiency due to complete RAG1/2 deficiency (ORPHA:331206, occasional); Omenn syndrome (OMIM:603554, 3/5); Alpha/Beta T-Cell Lymphopenia with Gamma/Delta T-Cell Expansion, Severe Cytomegalovirus Infection, and Autoimmunity (OMIM:609889, 1/1)
- IARS1: Growth delay-intellectual disability-hepatopathy syndrome (ORPHA:541423, occasional)
- G6PC3: autosomal recessive severe congenital neutropenia due to G6PC3 deficiency (OMIM:612541, 3/12)
- LYN: autoinflammatory disease, systemic, with vasculitis (OMIM:620376, 2/2)
- LSM11 (LSM11, U7 small nuclear RNA associated): Aicardi-Goutières syndrome (ORPHA:51, frequent)
- TFE3: intellectual developmental disorder, X-linked, syndromic, with pigmentary mosaicism and coarse facies (OMIM:301066, 1/2)
- AP3B1 (adaptor related protein complex 3 subunit beta 1): Hermansky-Pudlak syndrome 2 (OMIM:608233, 1/1)
- SOX10: PCWH syndrome (OMIM:609136, 1/3)
- CYP7B1: Congenital bile acid synthesis defect type 3 (ORPHA:79302, frequent)
- RASGRP1: immunodeficiency 64 (OMIM:618534, 2/2)
- COG4: COG4-CDG (ORPHA:263501, frequent)
- RBM8A: thrombocytopenia-absent radius syndrome (OMIM:274000, occasional)
- DCDC2: Senior-Boichis syndrome (ORPHA:84081, frequent)
- ADAR: Aicardi-Goutières syndrome (ORPHA:51, frequent)
- RHD: Rh deficiency syndrome (ORPHA:71275, occasional)
- FERMT3: leukocyte adhesion deficiency 3 (OMIM:612840, frequent)
- UNC13D: familial hemophagocytic lymphohistiocytosis 3 (OMIM:608898)
- CD70: severe combined immunodeficiency due to CD70 deficiency (OMIM:618261, 1/1)
- ASAH1: Farber disease (ORPHA:333, occasional); Spinal muscular atrophy-progressive myoclonic epilepsy syndrome (ORPHA:2590)

Genes in whose patients this phenotype was looked for and not seen (7):
- ABCA12 (ATP binding cassette subfamily A member 12): autosomal recessive congenital ichthyosis 4A (OMIM:601277, 0/8)
- WAS (WASP actin nucleation promoting factor): Wiskott-Aldrich syndrome (OMIM:301000, 0/1)
- NSD1 (nuclear receptor binding SET domain protein 1): Sotos syndrome (OMIM:117550, 0/1)
- TBXAS1 (thromboxane A synthase 1): ghosal hematodiaphyseal dysplasia (OMIM:231095, 0/2)
- PEX13 (peroxisomal biogenesis factor 13): peroxisome biogenesis disorder 11B (OMIM:614885, 0/1)
- MECOM (MDS1 and EVI1 complex locus): radioulnar synostosis with amegakaryocytic thrombocytopenia 2 (OMIM:616738, 0/1)
- PIK3CG (phosphatidylinositol-4,5-bisphosphate 3-kinase catalytic subunit gamma): immunodeficiency 97 with autoinflammation (OMIM:619802, 0/1)
